Disease: 3-phosphoglycerate dehydrogenase deficiency, infantile/juvenile form
Species: Homo sapiens
Database: Orphanet rare diseases and associated genes
Description: 3-Phosphoglycerate dehydrogenase deficiency (3-PGDH deficiency) is an autosomal recessive form of serine deficiency syndrome characterized clinically in the few reported cases by congenital microcephaly, psychomotor retardation and intractable seizures in the infantile form and by absence seizures, moderate developmental delay and behavioral disorders in the juvenile form
Identifier: ORPHA:79351
Parent terms: is a Serine biosynthesis pathway deficiency, infantile/juvenile form

Associated genes (1):
- PHGDH (phosphoglycerate dehydrogenase): disease-causing germline mutation(s), PMID:11055895
